lipid biosynthetic process
Xenopus tropicalis, Gene Ontology annotations

The chemical reactions and pathways resulting in the formation of lipids, compounds soluble in an organic solvent but not, or sparingly, in an aqueous solvent.

Identifier: GO:0008610
Synonyms: lipid anabolism; lipid biosynthesis; lipid formation; lipid synthesis; lipogenesis
Parent terms: is a lipid metabolic process; is a biosynthetic process
Child terms with annotated genes: fatty acid biosynthetic process (57); steroid biosynthetic process (50); isoprenoid biosynthetic process (21); ether lipid biosynthetic process (3); phospholipid biosynthetic process (128); glycolipid biosynthetic process (54); sphingolipid biosynthetic process (59); glycerolipid biosynthetic process (122); neutral lipid biosynthetic process (13); fatty acid derivative biosynthetic process (13)
Aspect: biological process
Further genes annotated only to more specific terms: 303
Evidence codes: IBA biological aspect of ancestor; IEA electronic annotation

Genes annotated directly (2):
- olah (oleoyl-ACP hydrolase): involved in, IBA
- agps (alkylglycerone phosphate synthase): acts upstream of or within, IEA | involved in, IBA

Genes annotated directly: acts upstream of or within, IEA (16):
- ch25h (cholesterol 25-hydroxylase)
- elovl2 (ELOVL fatty acid elongase 2)
- elovl3 (ELOVL fatty acid elongase 3)
- elovl4 (ELOVL fatty acid elongase 4)
- elovl6 (ELOVL fatty acid elongase 6)
- elovl7 (ELOVL fatty acid elongase 7)
- far1 (fatty acyl-CoA reductase 1)
- faxdc2 (fatty acid hydroxylase domain containing 2)
- fdft1 (farnesyl-diphosphate farnesyltransferase 1)
- LOC100497262 (cholesterol 25-hydroxylase-like protein 1, member 1)
- LOC100497425 (cholesterol 25-hydroxylase-like protein 1, member 2)
- MGC115163 (hypothetical protein MGC115163)
- msmo1 (methylsterol monooxygenase 1)
- sc5d (sterol-C5-desaturase)
- selenoi (selenoprotein I)
- selenoi2 (selenoprotein I2)
